Organism: Saccharomyces cerevisiae S288C
Source: Alliance of Genome Resources disease annotations
Evidence codes: IEA electronic annotation

Associated genes (1):
- HRR25 (serine/threonine protein kinase HRR25): implicated via orthology, IEA based on CSNK1D (Hsa)

Disease: advanced sleep phase syndrome 2
An advanced sleep phase syndrome that has material basis in heterozygous mutation in the CSNK1D gene on chromosome 17q25.
Identifier: DOID:0110012
Synonyms: familial advanced sleep phase syndrome 2; FASPS2
Parent terms: is a advanced sleep phase syndrome
